# amphid sensory organ dendrite retrograde extension

Organism: Caenorhabditis elegans
Source: Gene Ontology annotations
Aspect: biological process
Evidence codes: IGI genetic interaction; IMP mutant phenotype

The progression of an amphid sensory organ's neuronal dendrite over time by the attachment of a part of the cell to an anchor and the subsequent migration of the cell body away from the anchor point.

Genes annotated directly (3):
- dex-1 (Dendrite extension defective protein 1): involved in, IGI with dyf-7 PMID:19344940; IMP PMID:19344940
- dyf-7 (Protein dyf-7): involved in, IGI with dex-1 PMID:19344940; IMP PMID:19344940
- grdn-1 (Girdin homolog): involved in, IMP PMID:27623382

Identifier: GO:0003391
Parent terms: is a dendrite development by retrograde extension; part of neuron development involved in amphid sensory organ development
